# GEMIN8

Organism: Homo sapiens
Source: miEAA, miRTarBase mature

microRNAs (29):
- hsa-miR-106a-5p
- hsa-miR-186-3p
- hsa-miR-1234-3p
- hsa-miR-93-5p
- hsa-miR-520e-3p
- hsa-miR-302c-3p
- hsa-miR-372-3p
- hsa-miR-6778-3p
- hsa-miR-373-3p
- hsa-miR-519d-3p
- hsa-miR-520h
- hsa-miR-526b-3p
- hsa-miR-520g-3p
- hsa-miR-106b-5p
- hsa-miR-5589-5p
- hsa-miR-520c-3p
- hsa-miR-17-5p
- hsa-miR-520b-3p
- hsa-miR-4731-5p
- hsa-miR-302a-3p
- hsa-miR-520a-3p
- hsa-miR-512-3p
- hsa-miR-302d-3p
- hsa-miR-20b-5p
- hsa-miR-520d-3p
- hsa-miR-7107-5p
- hsa-miR-20a-5p
- hsa-miR-302b-3p
- hsa-miR-302e
